Organism: Rattus norvegicus
Source: Rat Genome Database disease ontology annotations
Evidence codes: ISO sequence orthology

Genes annotated directly (1):
- Exosc8 (exosome component 8): ISO from OMIM; ISO from ClinVar PMID:24989451

Disease: pontocerebellar hypoplasia type 1C
A pontocerebellar hypoplasia type 1 characterized by severe muscle weakness and failure to thrive apparent in the first months of life that has material basis in homozygous or compound heterozygous mutation in the EXOSC8 gene on chromosome 13q13.3.
Identifier: DOID:0112334
Synonyms: EXOSC8-RELATED CONDITION; HYPOMYELINATION WITH SPINAL MUSCULAR ATROPHY AND CEREBELLAR HYPOPLASIA; PCH1C
Parent terms: is a autosomal recessive disease; is a pontocerebellar hypoplasia type 1
